Set: GOBP_POSITIVE_REGULATION_OF_SYNAPTIC_VESICLE_FUSION_TO_PRESYNAPTIC_ACTIVE_ZONE_MEMBRANE
Species: Homo sapiens
Database: MSigDB 2026.2.Hs, GO biological process
Description: positive regulation of synaptic vesicle fusion to presynaptic active zone membrane
Exact source: GO:0031632

Members (16):
- DOC2A (double C2 domain alpha)
- DOC2B (double C2 domain beta)
- PRRT2 (proline rich transmembrane protein 2)
- RIMBP2 (RIMS binding protein 2)
- RPH3A (rabphilin 3A)
- RPH3AL (rabphilin 3A like (without C2 domains))
- STXBP1 (syntaxin binding protein 1)
- SYT1 (synaptotagmin 1)
- SYT11 (synaptotagmin 11)
- SYT13 (synaptotagmin 13)
- SYT2 (synaptotagmin 2)
- SYT4 (synaptotagmin 4)
- SYT5 (synaptotagmin 5)
- SYT7 (synaptotagmin 7)
- SYT8 (synaptotagmin 8)
- SYT9 (synaptotagmin 9)
